# Alcohol Withdrawal Delirium

Organism: Mus musculus
Source: Rat Genome Database disease ontology annotations
Evidence codes: IMP mutant phenotype; ISO sequence orthology

An acute organic mental disorder induced by cessation or reduction in chronic alcohol consumption. Clinical characteristics include CONFUSION; DELUSIONS; vivid HALLUCINATIONS; TREMOR; agitation; insomnia; and signs of autonomic hyperactivity (e.g., elevated blood pressure and heart rate, dilated pupils, and diaphoresis). This condition may occasionally be fatal. It was formerly called delirium tremens. (From Adams et al., Principles of Neurology, 6th ed, p1175)

Genes annotated directly (5):
- Cck (cholecystokinin): susceptibility, ISO PMID:10235270
- Ptgs2 (prostaglandin-endoperoxide synthase 2): IMP PMID:16318954
- Ngf (nerve growth factor): ISO PMID:17434673
- Cnr1 (cannabinoid receptor 1): ISO PMID:11841893
- Slc6a3 (solute carrier family 6 (neurotransmitter transporter, dopamine), member 3): ISO from CTD PMID:27219321

Identifier: DOID:9001129
Synonyms: Alcohol Withdrawal Associated Autonomic Hyperactivity; Alcohol Withdrawal Hallucinosis; Alcohol Withdrawal Induced Delirium Tremens; Delirium Tremens
Parent terms: is a alcohol withdrawal syndrome; is a Alcohol-Induced Disorders, Nervous System
